Organism: Homo sapiens
Source: miEAA, miRPathDB Reactome mature

microRNAs (4):
- hsa-miR-125a-5p
- hsa-miR-16-5p
- hsa-miR-5094
- hsa-miR-744-5p

microRNA set: mTORC1-mediated signalling
